Organism: Homo sapiens
Source: Harmonizome dataset Biocarta Pathways
Set type: pathway
Association: protein-pathway associations from curated pathways
Measurement: association by literature curation

Genes (28):
- PTGER1 (prostaglandin E receptor 1)
- CCR5 (C-C motif chemokine receptor 5)
- GNAS (GNAS complex locus)
- CCR3 (C-C motif chemokine receptor 3)
- F2 (coagulation factor II, thrombin)
- ADRA1B (adrenoceptor alpha 1B)
- GNGT1 (G protein subunit gamma transducin 1)
- GRK2 (G protein-coupled receptor kinase 2)
- CXCL12 (C-X-C motif chemokine ligand 12)
- CCL4 (C-C motif chemokine ligand 4)
- AGTR2 (angiotensin II receptor type 2)
- EDN1 (endothelin 1)
- CHRM1 (cholinergic receptor muscarinic 1)
- AP2A1 (adaptor related protein complex 2 subunit alpha 1)
- AGT (angiotensinogen)
- CXCR4 (C-X-C motif chemokine receptor 4)
- EDNRA (endothelin receptor type A)
- CCL11 (C-C motif chemokine ligand 11)
- ARRB1 (arrestin beta 1)
- AP2M1 (adaptor related protein complex 2 subunit mu 1)
- PPARA (peroxisome proliferator activated receptor alpha)
- DNM1 (dynamin 1)
- FPR1 (formyl peptide receptor 1)
- ADRB2 (adrenoceptor beta 2)
- P2RY2 (purinergic receptor P2Y2)
- GNB1 (G protein subunit beta 1)
- EDNRB (endothelin receptor type B)
- HTR2C (5-hydroxytryptamine receptor 2C)

Gene set: ß-arrestins in gpcr desensitization
